CTD Gene-Disease Associations
Organism: Homo sapiens
Source: Harmonizome
Disease-gene interactions from manually curated literature

Retinal Nonattachment, Nonsyndromic Congenital: ATOH7
Finnish lethal neonatal metabolic syndrome: BCS1L
Spinal Cord Compression: TNF, PLAT, CCL2, POMC
  External mechanical compression of the spinal cord. (Human Phenotype Ontology, HP_0002176)
Deafness, Autosomal Dominant 2B: GJB3
Deafness, Autosomal Dominant 6: WFS1
USHER SYNDROME, TYPE IIIA: CLRN1
2-Methylbutyryl-CoA Dehydrogenase Deficiency: ACADSB
CREATINE PHOSPHOKINASE, ELEVATED SERUM: CAV3
Epilepsy, Familial Temporal Lobe, 4: ETL4
Rhabdoid Tumor Predisposition Syndrome 1: SMARCB1
Night blindness, congenital stationary: RHO, PDE6B, SAG
MAYER-ROKITANSKY-KUSTER-HAUSER SYNDROME: WNT4
Cholestasis, progressive familial intrahepatic 2: ABCB11
Spinal Muscular Atrophy, Distal, Autosomal Recessive, 4: PLEKHG5
Hereditary renal agenesis: RET, FREM1, UPK3A
Pyruvate dehydrogenase phosphatase deficiency: PDP1
  Pyruvate dehydrogenase phosphatase deficiency is a very rare subtype of pyruvate dehydrogenase deficiency (PDHD, see this term) characterized by lactic acidemia in the neonatal period. (Orphanet Rare Disease Ontology, Orphanet_79246)
Ectodermal Dysplasia: GJB6, ITGB4
  Ectodermal dysplasia is a group of conditions in which there is abnormal development of the skin, hair, nails, teeth, or sweat glands. (Human Phenotype Ontology, HP_0000968)
Osteopetrosis, Autosomal Recessive 5: OSTM1
STUTTERING, FAMILIAL PERSISTENT, 1: AP4E1
Diarrhea 5, With Tufting Enteropathy, Congenital: EPCAM
Diabetes Mellitus, Insulin-Dependent, 21: TAGAP
Saccharopinuria: AASS
Diarrhea 3, Secretory Sodium, Congenital: SPINT2
Myopathy, X-Linked, with Excessive Autophagy: VMA21
HEMORRHAGIC DESTRUCTION OF THE BRAIN, SUBEPENDYMAL CALCIFICATION, AND CATARACTS: JAM3
Leukemia, T-Cell: PTPN2, LMO1, LMO2, STAT3, TNFAIP3
Craniofacial Dysostosis: FGFR2
  A craniosynostosis that involves premature fusion of certain skull bones. This early fusion prevents the skull from growing normally and affects the shape of the head and face. The disease is associated with mutations in the FGFR2 gene. (Human Disease Ontology, DOID_2339)
Polycystic Kidney, Autosomal Recessive: IFT88, EGFR, NPHP3, SRC, PKHD1
Epidermolysis Bullosa, Junctional: LAMB3, ITGB4, LAMC2, LAMA3
Night Blindness, Congenital Stationary, Autosomal Dominant 3: GNAT1
